Relations of Homo sapiens ZNF66 in curated interaction databases, through Pathway Commons

ZNF66 interacts with DDX39A (BioGRID) [PMID 32393512]; KLF8 (IntAct/BioGRID) [PMID 35140242]; MYB (IntAct/BioGRID) [PMID 35140242]; MYC (IntAct/BioGRID) [PMID 35140242]; RREB1 (IntAct/BioGRID) [PMID 35140242]; SP1 (IntAct/BioGRID) [PMID 35140242]; TEAD1 (IntAct/BioGRID) [PMID 35140242].